Organism: Homo sapiens
Source: KEA3, PhosphoSitePlus 2021 library
Content: substrates from PhosphoSitePlus

Substrates (5):
NCOA3, SF1, CDKN1B, STMN1, PIMREG

Kinase: UHMK1 (U2AF homology motif kinase 1)
